SLC26A7
Homo sapiens, miEAA, miRTarBase mature

microRNAs (11):
hsa-miR-1-3p, hsa-miR-130b-5p, hsa-miR-3156-5p, hsa-miR-335-5p, hsa-miR-33a-3p, hsa-miR-409-3p, hsa-miR-4307, hsa-miR-4659a-3p, hsa-miR-4659b-3p, hsa-miR-4753-3p, hsa-miR-6875-3p
